# Succinic semialdehyde dehydrogenase deficiency

Organism: Homo sapiens
Source: Enrichr library Rare Diseases AutoRIF Gene Lists
Set type: genes associated with a disease
Resource: https://amp.pharm.mssm.edu/geneshot/

Genes (13):
ALDH4A1, ALDH5A1, CYP2D6, DIABLO, EPM2A, ERG, FRMD7, MTOR, NONO, PNPO, TAT, VIP, WT1
